Organism: Mus musculus
Source: DoRothEA, low-confidence levels D and E
Confidence scale: A (highest, curated) to E (lowest, predicted from motifs or co-expression)

Confidence E, positive mode of regulation (811):
Vsig10l, Vps28, Ang4, Ciz1, Rabep2, Ocel1, Alkbh7, Emc6, Creld1, Mzf1, Gfer, Pqbp1, Arpc1a, Prdx5, Dusp23, Tradd, Rab11b, Ost4, Syngr2, Gga1, Arf4, Mxd4, Mcrip1, Il17rc, Ppcdc,
Selenoi, Rps28, Chd1, Slc37a4, Slc38a10, Psma3, Lmntd2, Naa38, Sh3glb2, Rccd1, Lage3, Pin1rt1, Ndufb11, Phpt1, Ano8, H2ax, Slc4a7, Ddx24, Zbtb3, Clta, Acot13, Rcc1l, Btbd6, Gsdmd, Rps21,
Cdc34b, Anapc16, Tmem219, Rps19, Ap4m1, Mapre1, Rnh1, Frat1, Nedd8, Cox4i1, Rps5, Repin1, Trim33, Ubl7, Dtymk, Nob1, Mzt2, Fam234a, Phb2, Retreg2, Mon1a, Trpt1, Adat3, Xtbd1, Zfp580,
Fam89b, Gabarap, Ube4b, Thap4, Tfap4, Ergic3, Rsad1, Jtb, Slc35a1, Lrrc23, Spr, Cptp, 2300009A05Rik, Rps16, Lrrc45, Cox14, Mrpl48, Bloc1s1, Ap1s1, Dnajc4, Cdc34, Raly, Mlst8, Mad1l1, Btbd2,
Chchd1, Dpm3, Tmem161a, Agap3, Ufc1, Tbc1d17, AU022252, Wdr18, Uqcc3, Lsm7, Sirt2, Cltb, Abhd14b, Tpp2, Homer3, Enkd1, Mindy1, Surf2, Pacsin3, D8Ertd738e, Ptdss2, Hdac10, Cinp, Hras, Commd7,
Ucn, Mrpl28, Ing4, Rfxank, Npdc1, Mrpl11, Pias4, Tusc2, Smdt1, Fam91a1, Yif1b, Twf2, Opn1sw, Ctsd, Rilp, Dmac2, Lsm10, Leng1, Pusl1, Ebpl, Med11, Pacs2, Tmem42, Smim26, Cdk5,
Hdac11, Cables1, Tbcd, Lrfn3, Ang, Gnptg, Fam98c, Tor2a, Aip, Mknk2, Nup98, Sugp1, Stk32c, Yif1a, Cuedc2, Rfng, Dedd2, Naa60, Rpl11, Pop7, Mrpl45, Ccdc106, Scand1, Shroom1, Rabl6,
Zfp141, Bola1, Golt1b, Sec23ip, Tigd5, Pex11g, Dgcr6, Pgls, Zfp771, Trir, Nop53, Tmem120a, Dcxr, Abtb1, Ydjc, Pip5k1a, Slc72a1, Sac3d1, Myg1, Kifc2, Znhit1, Coro1b, Tmem94, Ctdsp1, Macrod1,
Dyrk1b, Edf1, Tmem129, Elob, Tmem60, Rps19bp1, Fkbp8, Ang6, Elof1, Peli3, Gstp1, Naa25, Atp5po, Rps3, Tollip, Zfp768, Prrc2c, Slc68a1, Hmg20b, Rangrf, Fuz, Rbm25, Ciao3, Yipf3, Rnf208,
Retreg3, Slc25a11, Phka2, Clint1, Mrpl23, Cln3, Ndufa3, Irf2bp1, Zfp787, Hexd, Erp29, Slc33a2, Trappc3, Eif3k, Mypop, Fdx2, Rnaseh2a, C030006K11Rik, Trappc5, Misp3, Ubac1, Mrps34, Eva1b, Prkcsh, Them6,
Sat2, Cst5, Rack1, Rras, Ubxn6, Prkaa1, Mvb12a, Dhx36, Mea1, Chmp6, Rpl18, Uggt2, Fbxl8, Sharpin, Maf1, Gas2l1, Rrn3, Ppp1r26, Mgmt, Slc27a1, Taz, Zfp341, Hspbp1, Fkbp2, Plekhj1,
Ythdc2, Dync1li2, Xrcc1, Gadd45gip1, Zfp213, Scamp3, Paox, Idh3a, Rassf7, Zswim7, Ccdc61, Nudt2, Rps2, Rpusd1, Tmem79, Arrdc1, Eif4ebp3, Nthl1, Six5, Ang2, Pih1d1, Nr1h2, Mrpl57, Peg12, Amdhd2,
Psenen, 4933405L10Rik, Dhrs4, Fbf1, Mob3a, Stk11, Smim1, Abhd8, Ino80e, Yme1l1, Rpl18a, Mettl25b, Acad10, Lamtor4, Ptpn18, Mus81, Zfp428, Tecr, Pcsk4, Armc8, Cfdp1, Snapin, Zfp386, Usp14, Zfp719,
Rce1, Wrn, Mrpl34, Snapc2, Hipk3, Coa8, Tmem141, Fance, Nfkbil1, Cops9, Timm23, Nr2f6, Orai3, Noa1, Zfp13, Abhd14a, Entrep3, Spsb2, Ppp1r16a, Stk25, Copa, Mien1, Slc75a1, Gstp2, Zfy1,
Tnfrsf14, Ctdnep1, Tmf1, Hnrnpk, Bag6, Rpp25l, Zfp219, Cisd3, B3galnt2, Endog, Xkr8, Izumo4, Svbp, Sergef, Tmem203, Nsmce1, Fbxo46, Dalrd3, Aldh16a1, Cldn15, Pcyt1a, Pdrg1, Rbm10, Uck1, Mcrip2,
Abhd17a, Pmvk, Snrnp35, Ints1, Ciao2b, Lamtor2, Calhm2, Mpst, Cc2d1a, Naprt, Necap2, Zfp637, Rab21, Mgat4b, Timm29, Mrps24, Rplp2, Cers4, Gps1, Stub1, Ccnq, Tprn, Mettl23, Rpl6, Tspo,
Adam17, Sdhaf2, Sh3bp5l, Kpna1, Frat2, Nprl3, Zdhhc8, Magix, Gtpbp6, Ddrgk1, B3gnt8, Zfp653, Dmac1, Bad, Cox5b-ps, Rps9, Sphk2, Brk1, Atp6v1f, Hspa13, Ecsit, Gipc1, Gchfr, Ndufb11b, Shkbp1,
4931414P19Rik, Rpl28, Prpf40a, Cdk2ap2, Tpra1, Adck2, Eaf1, Ppp1ca, Map2k2, Igbp1, Ssbp4, Zfp865, Polr2j, Trmt112, Hps1, Rab40c, Aspscr1, Rpl13, Zfy2, Zfp691, Dis3, Cacfd1, Tmem101, Adap1, Pcgf1,
Fastk, Dpp7, Akr1a1, Rfx1, Foxo4, Dok1, Pex6, Zfand2b, Aup1, Kctd10, Pet100, Rpl36, Arl2, Cfap45, Comtd1, Dohh, Zfp358, Cnfn, Exosc5, Tmem52, Pnpla6, Bbln, Nenf, Hspa14, Zmat5,
Dctn3, Lcmt1, Vegfb, Timm17b, Tmem256, Vps51, Lin7b, Gatd1, Ndufa2, 2310011J03Rik, Usf2, Rpl29, Ppp1r37, Ifi27, Etv2, Serf2, Hebp1, Tprg1l, Tmub1, Bax, Map2k5, Higd2a, Mrpl51, Nudt14, Acad12,
B3galt4, Hmgcl, Gpr137, Fam110a, Rab1b, Uba52, Ang5, Fiz1, Dtx2, Reep4, Zdhhc12, Zfp467, Ndufa13, Ndufc1, Pmm1, Apba3, Tmco4, Tmem238, Akt1s1, Cdc27, Nelfb, Hdhd3, Polr2i, Fndc3a, Traf2,
Txn2, Sgta, Pkn1, Irf3, Tstd2, Ccdc124, Rita1, Ndufb7, Pard6a, Zbtb45, Aurkaip1, Atp13a3, Urm1, Rnf130, Bcat2, Mrpl27, Ppm1n, Blvrb, Tmem179b, Rnf167, Poll, Lypla2, Nupr1, Pole4, Rbm3,
Gpx4, Scyl2, Yju2, Ube2k, Rpusd3, Rhod, Uxt, Haus4, Rnf181, Hacl2, Lyl1, Hddc3, Mib2, Aprt, Mcat, Cpeb4, Trappc1, Eif4g3, Pnkd, Bicra, Surf1, Cuta, Lsm2, Ccdc22, Bri3,
Rex1bd, Gpr108, Cnpy3, Naif1, Nudt18, Arsa, Bckdk, Trp53i13, Dhx15, Maz, Rgl2, Anxa7, Chst12, Mpg, Ube2j2, Ppdpf, 2510039O18Rik, Cyhr1, Tsc22d4, Fam174c, Bhlhe40, Gpx1, Hs1bp3, Ehmt2, Nherf2,
Metrn, Timmdc1, Stard10, Lrp3, Top1mt, Sigirr, Slc27a5, Zfyve19, Coa3, B020011L13Rik, Dctn2, Ssna1, Csnk1a1, Tsr3, Aff4, Bloc1s3, Nosip, Ech1, Tbx6, Nme3, Galk1, Slc12a9, Mrps18b, Jagn1, Mboat7,
Atp5if1, Lamtor1, Opa1, Rpl38, Wdr83os, Map3k11, Zfp282, Sh2b2, Tm7sf2, Fam3a, Dynlrb1, Tmem160, Rpl8, Cst3, Ccdc85b, Dnajb2, Pnpla2, Thap7, Mgst2, Fbxw5, Tarbp2, Zfp579, Tysnd1, Tmem250, Chchd5,
Rnpepl1, Med16, Deaf1, Commd5, Thap11, Tmem115, Leng9, Klhdc3, Hspb1, Antkmt, Tada3, Mrpl41, Pigq, Napsa, Wdr13, Trappc2l, 2310033P09Rik, Swi5, Tbc1d10b, Lrrc61, Cog4, Fbxl15, Sh2b1, Hdhd5, Smug1,
Cdpf1, AI837181, Borcs6, Mob1b, Eif3g, Dnal4, Tnfsf12, Scrib, Ppp2r3d, Dut, Tpgs1, Mrps26, Abca7, Mob2, Kctd20, Nagpa, Wdr24, Atpaf2, Rbck1, Zfp444, Cplane2, Garin5a, Lsm4, Fkbp14, Sdhaf1,
Lyset, Slc39a3, Tex264, Ndufs7, Pwwp2b, Rabac1, Rps15, Ccs, Bpnt2, Eef1d, Uqcr10, Tsen34, Fntb, Thap3, Ctbp1, Chmp1a, R3hcc1, Tm9sf3, Rps27rt, Nol3, Mesp1, Zfp511, Bltp3b, Dnm1l, Znhit2,
Cdk10, Eci1, Mtmr6, Rbm12, Nubp2, Ptov1, Ubxn1, Lhpp, Sec23a, Pcbd1, Pygo2, Mettl26, Pin1, Josd2, Smim20, Pspn, Oxld1, Mpnd, Trmt2a, Fbxw9, Keap1, Tbc1d22a, Eif3f, Dhps, Ndufb10,
Dvl1, Men1, Ypel3, Nucks1, Rpp25, Rnaseh2c, Mospd3, Nudt16l1, Mblac1, Ctu1, Hagh, Eny2, Mcoln1, Adissp, Mrps2, Ubr1, Cdipt, Med14, Ddt, Map3k10, Fam53b, Pigv, Rps6ka4, Cox5b, Adck5,
Rexo4, Fbxw4, Mrpl43, Nup153, Slc25a1, Eefsec, Bcl7c, Nmral1, Use1, Atp5f1d, Hnrnpr, Zfp414, Pced1a, Styxl1, Mex3d, Cd320, Atp2a2, Zfp688, Rpusd4, Acot8, Mplkip, Ubr3, Isca2, Comt, Prr14,
Epn1, Oaz1, Chrnb1, Hat1, Ghdc, Pycard, Cry1, Dgat1, Paxx, Iars1, Mrpl55

Transcription factor: Zfp524 (zinc finger protein 524)
